Organism: Mus musculus
Source: Rat Genome Database disease ontology annotations
Evidence codes: IEP expression pattern; IMP mutant phenotype; ISO sequence orthology

Genes annotated directly (32):
- Adrb3 (adrenergic receptor, beta 3): IEP PMID:20739470
- Agt (angiotensinogen): ISO from CTD PMID:15387897
- Angpt2 (angiopoietin 2): IEP PMID:17065527 | susceptibility, ISO PMID:17692314
- C6 (complement component 6): ISO from ClinVar PMID:16199547
- C7 (complement component 7): ISO from ClinVar PMID:16771861
- Col2a1 (collagen, type II, alpha 1): ISO from ClinVar PMID:20179744
- Dll4 (delta like canonical Notch ligand 4): treatment, ISO PMID:30652694
- Epo (erythropoietin): ISO PMID:24630601
- Epor (erythropoietin receptor): ISO PMID:24630601
- Flt1 (FMS-like tyrosine kinase 1): IMP PMID:21731737 | treatment, ISO PMID:30652694
- H2-Eb1 (histocompatibility 2, class II antigen E beta): susceptibility, ISO PMID:24033735
- H2-M2 (histocompatibility 2, M region locus 2): ISO PMID:24033735
- H2-Q4 (histocompatibility 2, Q region locus 4): ISO PMID:24033735
- Hgf (hepatocyte growth factor): ISO PMID:10751359
- Icam1 (intercellular adhesion molecule 1): ISO PMID:20368504
- Igf1 (insulin-like growth factor 1): ISO PMID:16500767; ISO PMID:20085549
- Igfbp3 (insulin-like growth factor binding protein 3): ISO PMID:23202391
- Ihh (Indian hedgehog): ISO PMID:18787502
- Il10 (interleukin 10): ISO PMID:19700197
- Il1b (interleukin 1 beta): ISO PMID:23113620
- Irak4 (interleukin-1 receptor-associated kinase 4): ISO from ClinVar PMID:12637671
- Kdr (kinase insert domain protein receptor): IMP PMID:21731737; ISO PMID:15039215; ISO PMID:18408080 | treatment, ISO PMID:30652694
- Ndp (Norrie disease (pseudoglioma) (human)): severity, ISO PMID:9152134
- Nos1 (nitric oxide synthase 1, neuronal): ISO PMID:23204802
- Nos2 (nitric oxide synthase 2, inducible): ISO PMID:23204802
- Nos3 (nitric oxide synthase 3, endothelial cell): severity, ISO PMID:18334945
- Notch1 (notch 1): treatment, ISO PMID:30652694
- Serpine1 (serine (or cysteine) peptidase inhibitor, clade E, member 1): ISO PMID:14638747
- Serpinf1 (serine (or cysteine) peptidase inhibitor, clade F, member 1): ISO PMID:21738387
- Sod1 (superoxide dismutase 1, soluble): susceptibility, ISO PMID:22958044
- Vegfa (vascular endothelial growth factor A): ISO PMID:10751359
- Xrcc4 (X-ray repair complementing 4): ISO from ClinVar PMID:25741868

Shown not to apply (1):
- Igf1 : no association, ISO PMID:20214047

Further genes annotated to more specific terms (28):
Adipoq, Amigo2, Bcl2, Casp3, Ccl2, Ccn1, Csnk2a1, Csnk2a2, Csnk2b, Efnb2, Ephb4, Fas, Fasl, Ghrl, Ghsr, Hif1a, Hmgb1, Mapk8, Mir126a, Mir145a, Mobp, Ntn1, Pparg, Ptafr, Ptger3,
Stat3, Tnf, Tug1

Disease: retinopathy of prematurity
A bilateral retinopathy occurring in premature infants treated with excessively high concentrations of oxygen, characterized by vascular dilatation, proliferation, and tortuosity, edema, and retinal detachment, with ultimate conversion of the retina into a fibrous mass that can be seen as a dense retrolental membrane. Usually growth of the eye is arrested and may result in microophthalmia, and blindness may occur. (Dorland, 27th ed)
Identifier: DOID:13025
Synonyms: premature retinopathy; Prematurity Retinopathies; Prematurity Retinopathy; Retrolental Fibroplasia; Retrolental Fibroplasias
Parent terms: is a retinal disease; is a Premature Infant Diseases
Child terms with annotated genes: Oxygen-Induced Retinopathy (37)
